Organism: Saccharomyces cerevisiae
Source: YeastEnrichr library GO Molecular Function 2018
Set type: genes annotated to a Gene Ontology molecular function

Genes (30):
AI3 AI4 AI5_ALPHA CCE1 DIS3 DMC1 DOM34 HO IRE1 LAS1 MKT1 MMS4 MRE11 MRS1 MUS81 NGL1 NGL2 NGL3 NOB1 NUC1 RAD2 RAD51 RAD57 RCL1 RNY1
SCEI SWT1 YBL055C YPR170W-B YSH1

Gene list: endonuclease activity (GO:0004519)
